negative regulation of primary miRNA processing (GO:2000635)
Mus musculus, miEAA, GO Annotations indirect mature

microRNAs (39):
mmu-let-7b-5p mmu-let-7i-5p mmu-miR-106a-5p mmu-miR-106b-5p mmu-miR-124-3p mmu-miR-125a-5p mmu-miR-125b-5p mmu-miR-132-3p mmu-miR-136-5p mmu-miR-142a-3p mmu-miR-146a-5p mmu-miR-149-5p mmu-miR-17-5p mmu-miR-181a-5p mmu-miR-181b-5p mmu-miR-1b-5p mmu-miR-20a-5p mmu-miR-218-5p mmu-miR-22-3p mmu-miR-223-3p mmu-miR-30e-5p mmu-miR-324-3p mmu-miR-329-3p mmu-miR-340-5p mmu-miR-362-3p
mmu-miR-362-5p mmu-miR-376b-3p mmu-miR-410-5p mmu-miR-466f-3p mmu-miR-466i-3p mmu-miR-466m-3p mmu-miR-466o-3p mmu-miR-669f-3p mmu-miR-743a-3p mmu-miR-743b-3p mmu-miR-7b-5p mmu-miR-9-5p mmu-miR-93-5p mmu-miR-98-5p
